Disease: RASopathy
Species: Homo sapiens
Database: Rat Genome Database disease ontology annotations
Description: A syndrome that has material basis in mutations in genes that alter the Ras subfamily and mitogen-activated protein kinases that control signal transduction.
Identifier: DOID:0080690
Synonyms: RAS/mitogen-activated protein kinase syndrome; RASopathies
Parent terms: is a syndrome
Child terms with annotated genes: Costello syndrome (8); cardiofaciocutaneous syndrome (7); Watson syndrome (1); Legius syndrome (1); Noonan syndrome-like disorder with loose anagen hair (2); neurofibromatosis-Noonan syndrome (4); Noonan syndrome with multiple lentigines (6); schwannomatosis (6); Noonan syndrome (42); neurofibromatosis (22)
Evidence codes: IAGP association of genotype and phenotype; ISS sequence or structural similarity

Genes annotated directly (24):
- LRRC56 (leucine rich repeat containing 56): IAGP from ClinVar PMID:11150980; IAGP from ClinVar PMID:16170316; IAGP from ClinVar PMID:16329078
- KRAS (KRas proto-oncogene, GTPase): IAGP from ClinVar; IAGP from ClinVar PMID:11668624; IAGP from ClinVar PMID:15696205; 12 more
- ADRA2A (adrenoceptor alpha 2A): IAGP from ClinVar PMID:24739123
- PPP1CB (protein phosphatase 1 catalytic subunit beta): IAGP from ClinVar PMID:24033266; IAGP from ClinVar PMID:25741868; IAGP from ClinVar PMID:27681385; 1 more
- CLCN1 (chloride voltage-gated channel 1): IAGP from ClinVar PMID:23152584
- CBL (Cbl proto-oncogene): IAGP from ClinVar; IAGP from ClinVar PMID:10684856; IAGP from ClinVar PMID:14640702; 20 more
- PTPN11 (protein tyrosine phosphatase non-receptor type 11): IAGP from ClinVar; IAGP from ClinVar PMID:000037664; IAGP from ClinVar PMID:10594032; 34 more
- NF1 (neurofibromin 1): IAGP from ClinVar PMID:10712197
- BRAF (B-Raf proto-oncogene, serine/threonine kinase): IAGP from ClinVar; IAGP from ClinVar PMID:11313766; IAGP from ClinVar PMID:12068308; 22 more
- SOS1 (SOS Ras/Rac guanine nucleotide exchange factor 1): IAGP from ClinVar; IAGP from ClinVar PMID:10675333; IAGP from ClinVar PMID:11333268; 18 more
- MAP2K1 (mitogen-activated protein kinase kinase 1): IAGP from ClinVar; IAGP from ClinVar PMID:12370306; IAGP from ClinVar PMID:12876277; 12 more
- RREB1 (ras responsive element binding protein 1): ISS from MouseDO
- LZTR1 (leucine zipper like post translational regulator 1): IAGP from ClinVar PMID:16199547; IAGP from ClinVar PMID:18948947; IAGP from ClinVar PMID:23917401; 5 more
- HRAS (HRas proto-oncogene, GTPase): IAGP from ClinVar PMID:11150980; IAGP from ClinVar PMID:16170316
- RRAS2 (RAS related 2): IAGP from ClinVar PMID:25741868
- DDC (dopa decarboxylase): IAGP from ClinVar PMID:18567514
- MRAS (muscle RAS oncogene homolog): IAGP from ClinVar PMID:25741868
- NRAS (NRAS proto-oncogene, GTPase): IAGP from ClinVar; IAGP from ClinVar PMID:10821536; IAGP from ClinVar PMID:16434492; 8 more
- SHOC2 (SHOC2 leucine rich repeat scaffold protein): IAGP from ClinVar; IAGP from ClinVar PMID:17576681; IAGP from ClinVar PMID:19684605; 6 more
- RIT1 (Ras like without CAAX 1): IAGP from ClinVar PMID:23791108; IAGP from ClinVar PMID:24033266; IAGP from ClinVar PMID:25741868; 1 more
- SNAPC5 (small nuclear RNA activating complex polypeptide 5): IAGP from ClinVar PMID:28492532
- RAF1 (Raf-1 proto-oncogene, serine/threonine kinase): IAGP from ClinVar PMID:11447113; IAGP from ClinVar PMID:12077328; IAGP from ClinVar PMID:12675918; 21 more
- SOS2 (SOS Ras/Rho guanine nucleotide exchange factor 2): IAGP from ClinVar PMID:25741868; IAGP from ClinVar PMID:28492532
- MAP2K2 (mitogen-activated protein kinase kinase 2): IAGP from ClinVar; IAGP from ClinVar PMID:16199547; IAGP from ClinVar PMID:16439621; 14 more

Further genes annotated to more specific terms (40):
SPRED2 APAF1 DCAF8 NOD2 RALA EXT1 GABBR1 NF2 RORA BGLAP NOTCH1 ERF RNF135 IGFALS PLAT ARID1B PTEN SLC19A3 SPRED1 F11 SMARCE1 PTS SERPINE1 MAPK1 A2ML1
IGF1 EPHA2 TLK2 BRPF1 GJB2 LOC111811965 CREBBP SMARCB1 YWHAZ RASA2 KAT6B RRAS VEGFA PLG LRSAM1
